MINDY3 (Homo sapiens): relations recorded in curated interaction databases

MINDY3 interacts with ATF2 (BIND) [PMID 15546613]; CD19 (IntAct/BioGRID) [PMID 26186194, 28514442, 33961781]; COPB2 (BioGRID) [PMID 35831314]; COPS5 (IntAct/BioGRID) [PMID 21499297]; CSK (BioGRID) [PMID 26186194]; CTNNB1 (BIND) [PMID 15592430, 15829968]; DAZAP2 (IntAct/BioGRID) [PMID 32296183]; DOK2 (IntAct/BioGRID) [PMID 28514442, 33961781]; E2F1 (BIND) [PMID 10766737, 11799067]; E2F3 (BIND) [PMID 10766737]; E2F4 (BIND) [PMID 10766737, 11799067, 15525513, 15782160]; FAM9C (BioGRID) [PMID 33961781]; FGB (BioGRID) [PMID 33961781]; HNRNPLL (IntAct/BioGRID) [PMID 26186194, 28514442, 33961781]; IBA57 (BioGRID) [PMID 26186194]; ISG15 (BioGRID) [PMID 34599178]; JUN (BIND) [PMID 15546613, 16007074]; KAT5 (BIND) [PMID 15829968]; KCTD10 (IntAct/BioGRID) [PMID 28514442]; KIF9 (IntAct/BioGRID) [PMID 28514442]; KIFC1 (IntAct/BioGRID) [PMID 26186194, 28514442, 33961781]; KTI12 (BioGRID) [PMID 33417976]; LANCL2 (IntAct/BioGRID) [PMID 26186194, 28514442, 33961781]; LIN7A (BioGRID) [PMID 26186194]; MAP3K1 (BioGRID) [PMID 25260751].
MINDY3 interacts with MBD2 (BIND) [PMID 14633992]; MBD3 (BIND) [PMID 14633992]; MCM3 (IntAct/BioGRID) [PMID 26186194, 28514442]; MCM5 (BioGRID) [PMID 26186194]; MOS (IntAct/BioGRID) [PMID 28514442, 33961781]; MTPN (BioGRID) [PMID 33961781]; NRF1 (BIND) [PMID 15525513]; NTHL1 (IntAct/BioGRID) [PMID 28514442, 33961781]; P4HB (BioGRID) [PMID 35831314]; PALS2 (IntAct/BioGRID) [PMID 26186194, 28514442, 33961781]; PKP2 (IntAct/BioGRID) [PMID 26186194, 28514442]; RAD23A (IntAct/BioGRID) [PMID 25416956, 31515488, 32296183]; RBCK1 (IntAct/BioGRID) [PMID 30561431]; RBL2 (BIND) [PMID 15525513]; RFX3 (IntAct/BioGRID) [PMID 28514442]; RHPN1 (BioGRID) [PMID 33961781]; RNF25 (IntAct/BioGRID) [PMID 26186194, 28514442, 33961781]; RPL8 (IntAct/HPRD) [PMID 16169070]; RPUSD3 (IntAct/BioGRID) [PMID 26186194, 28514442, 33961781]; RUVBL2 (BIND) [PMID 15829968]; SCAF8 (IntAct/BioGRID) [PMID 26186194, 28514442, 33961781]; SDCBP (IntAct/BioGRID) [PMID 32296183]; SERPINB13 (BIND) [PMID 15829968]; SLC4A1AP (BioGRID) [PMID 35831314]; SMURF1 (BioGRID) [PMID 20804422].
MINDY3 interacts with TAF1 (BIND) [PMID 15988478]; TP63 (BIND) [PMID 15944736]; TRADD (IntAct/BioGRID) [PMID 30561431]; TRAF2 (IntAct/BioGRID) [PMID 30561431]; TRIM49 (IntAct/BioGRID) [PMID 28514442, 32296183, 33961781]; TRIM49C (IntAct/BioGRID) [PMID 32296183]; UBA1 (IntAct) [PMID 25260751]; UBB (IntAct/BioGRID) [PMID 26186194, 28514442, 33961781]; UBC (BioGRID) [PMID 29576527]; UBE2N (IntAct) [PMID 25260751]; UBE2V1 (IntAct) [PMID 25260751]; UBQLN2 (BioGRID) [PMID 33277362]; WEE2-AS1 (BioGRID) [PMID 36168628]; ZC3HC1 (IntAct/BioGRID) [PMID 26186194, 28514442, 33961781]; ZNF644 (IntAct/BioGRID) [PMID 26186194, 28514442, 33961781].